Structure: adult fruitless aSP-a (female) neuron
Species: Drosophila melanogaster
Database: Alliance of Genome Resources curated wild-type expression
Description: Adult female fruitless-expressing neuron that develops from the SMPad1 neuroblast (Ito et al., 2013; Yu et al., 2013). It has its soma in the pars intercerebralis and projects laterally, arborizing in the lateral protocerebral complex (Yu et al., 2010). There are approximately 23 of these cells per hemisphere (Cachero et al., 2010).
Identifier: FBbt:00110449
Synonyms: female aSP-a neuron; female aSP2 neuron; female fru-aSP2 neuron
Parent terms: is a adult SMPad1 (female) lineage neuron; is a adult fruitless aSP-a neuron

Genes expressed here (1):
- fru (fruitless): (adult stage, in situ reporter) PMID:20832311
